Organism: Caenorhabditis elegans
Source: WormEnrichr library Coexpression Predicted GO Molecular Function 2018
Set type: genes predicted for the term from their co-expression with genes already linked to it

Genes (200):
abhd-3.1, abhd-3.2, abt-4, acl-12, acl-7, aco-2, acox-1.1, acox-1.4, acox-3, adh-1, ads-1, alh-1, alh-11, alh-12, alh-8, amt-1, aqp-1, argn-1, asm-2, asp-17, asp-2, asp-3, asp-4, asp-5, asp-6,
azin-1, B0303.11, bcat-1, bcmo-2, best-15, best-20, best-21, best-7, bre-3, C26B9.5, C31H5.6, cat-4, catp-3, ceeh-1, ceeh-2, cept-1, cest-1.1, cest-26, cgt-2, comt-4, cpl-1, cpna-1, cpr-1, cpr-3, cpr-4,
cpr-6, cpr-9, cpt-2, cpt-5, cpz-2, csq-1, ctl-2, ctsa-1.1, ctsa-1.2, cyp-33C3, cyp-33C7, cyp-33C9, cyp-34A2, cyp-34A5, cyp-34A8, cyp-34A9, cyp-35A2, D2030.2, dach-1, dhs-3, ech-7, elo-1, elo-2, elo-5, elo-6,
eppl-1, exc-15, F09G2.1, F11F1.1, F19C7.2, F25B5.3, F32H5.1, F35C8.5, F35F10.1, F56F10.1, fard-1, fat-2, fat-3, fat-4, fat-5, fat-6, fce-1, fshr-1, ftn-1, fut-1, gba-1, gba-4, gcp-2.1, gcst-1, ges-1,
glc-1, gldc-1, glna-1, glna-2, glt-1, gob-1, gpdh-2, gta-1, hex-1, hizr-1, hmit-1.3, hpd-1, hpo-8, inx-8, inx-9, ipgm-1, ipla-1, itr-1, K07E3.4, K12H4.7, kgb-2, lgc-32, lgmn-1, lipl-1, lipl-4,
lipl-5, ltah-1.2, mdh-1, mop-25.1, msi-1, mxl-3, nex-1, nex-3, nkb-3, nlp-40, oatr-1, obr-1, osm-11, pbo-4, pck-2, pcp-1, pept-2, pept-3, pgp-11, pgp-3, pmt-1, pmt-2, ppm-2, prel-3, pyk-2,
R07E3.1, R07E3.4, R08F11.1, R09F10.1, R11F4.1, rme-1, rps-14, rps-3, sek-4, sma-10, smd-1, smf-3, spl-1, spl-3, spp-1, spp-5, srp-6, sulp-2, sulp-7, swt-1, swt-6, T02G5.7, tbc-14, tbh-1, tdo-2,
tpi-1, tps-2, trak-1, twk-1, txt-11, ugt-17, ugt-41, ugt-44, upb-1, vglu-3, vha-6, Y105C5A.24, Y18D10A.23, Y32F6A.4, Y32F6A.5, Y40H7A.10, Y47G6A.5, Y4C6B.2, Y51B9A.9, Y70G10A.3, Y7A5A.1, Y9C9A.16, zipt-2.1, ZK1290.5, ZK550.6

Gene set: stearoyl-CoA 9-desaturase activity (GO:0004768)
